Compounds and their targets, DrugCentral
Organism: Schistosoma japonicum

praziquantel: Glutathione S-transferase class-mu 26 kDa isozyme (P08515; enzyme)
